OPN3
Homo sapiens, Harmonizome dataset Pathway Commons Protein-Protein Interactions

opsin 3. Opsins are members of the guanine nucleotide-binding protein (G protein)-coupled receptor superfamily. In addition to the visual opsins, mammals possess several photoreceptive non-visual opsins that are expressed in extraocular tissues. This gene, opsin 3, is strongly expressed in brain and testis and weakly expressed in liver, placenta, heart, lung, skeletal muscle, kidney, and pancreas. The gene may also be expressed in the retina. The protein has the canonical features of a photoreceptive opsin protein. [provided by RefSeq, Jul 2008] (NCBI Entrez Gene Database, 23596)

Link: http://www.ncbi.nlm.nih.gov/gene/23596
Set type: interacting protein
Association: protein-protein associations from low-throughput or high-throughput protein-protein interaction data
Measurement: association by data aggregation

Genes (19):
- GNG10 (G protein subunit gamma 10)
- GNB1 (G protein subunit beta 1)
- GNG8 (G protein subunit gamma 8)
- GNB2 (G protein subunit beta 2)
- GNG2 (G protein subunit gamma 2)
- GNB3 (G protein subunit beta 3)
- GNGT1 (G protein subunit gamma transducin 1)
- GNG7 (G protein subunit gamma 7)
- GNGT2 (G protein subunit gamma transducin 2)
- GNG3 (G protein subunit gamma 3)
- GNAT2 (G protein subunit alpha transducin 2)
- GNAT1 (G protein subunit alpha transducin 1)
- GNG5 (G protein subunit gamma 5)
- GNG4 (G protein subunit gamma 4)
- GNB5 (G protein subunit beta 5)
- GNB4 (G protein subunit beta 4)
- GNG11 (G protein subunit gamma 11)
- GNG13 (G protein subunit gamma 13)
- GNG12 (G protein subunit gamma 12)
